Organism: Homo sapiens
Source: ChEA3 tissue library, muscle
Content: genes co-expressed with the factor in samples of this tissue

Co-expressed genes (300):
IZUMO2, IGHVII-30-43, TMEM145, AL353898.1, ZNF669, RP11-346I3.2, AL354828.2, FTLP6, GINS3, INGX, NECTIN4-AS1, C9orf85, ELOCP33, ZNF283, TMEM52B, RPS6P20, LRMDA, FAAP24, AC074019.2, AC131263.1, AC004824.1, AC004824.2, ZNF766, CH17-60O17.11, IGHVII-44-2D,
PTPN2, RP11-624J6.2, ZNF396, AL691477.1, PRSS40A, RP13-198D9.4, PNLIPRP1, RP11-551L14.4, LPAL2, CYP20A1, AC004953.1, MGC2752, AC092933.4, AC005086.2, NUP42, CTD-2547L16.3, AC073657.1, AC093826.1, DNAL1, AL645728.1, TRAPPC2, AC007347.1, CTB-159G17.3, IL12RB1, AC090154.1,
SLC38A6, NSRP1, ZNF430, AL365202.1, ZBTB35, METTL6, CCDC150, AC110926.4, AC009967.3, ZNF141, RP11-2I17.1, AL132640.1, HES2, ZNF544, KIAA0586, ZNF616, ZNF674, METTL2B, ZNF726, ZNF583, KIN, NPAT, TRNT1, RP11-124D2.7, MITD1,
CEP57L1, AC010287.1, AC008759.1, FAM153CP, EFCAB11, ZBTB8A, ZNF724, RHBDL2, ZNF90, CTD-2026D20.3, AC073072.1, GPR82, KRABD5, GTF2IP11, CH17-472G23.2, RP11-849H4.2, CCDC57, TSPAN10, RP11-339B9.1, MORN3, BRDT, DAND5, ZNF829, ZNF665, PRR3,
DYDC1, RRN3P1, MAP3K13, CDH18, ZNF570, IGHVII-20-3, GPALPP1, CRYZL1, ZNF234, GTF2H2, ZNF136, POLK, AK7, CCL22, TMEM116, RP11-270M14.1, PIGB, AC012454.4, AC156455.2, ALG14, CCL28, ZNF765, TMEM105, ZNF490, AC069542.1,
TTLL10, RSPH10B, ZNF626, USP8, DLEU1, ZNF791, RP11-44D5.1, RPLP0P2, SYNE4, ZNF101, RP11-58E21.1, MYCBPAP, CTD-2521M24.4, PDZD7, PABIR3, LRRC57, ZNF563, SYTL1, IGHVII-44-3, UBE2W, PBOV1, SLC68A1, ERCC4, DNAAF1, SLC25A21,
CEACAM22P, RSRC1, RP11-648O15.1, ZNF329, TMEM68, LYPD5, NVL, CREG2, HAUS2, NSG1, DISP2, PYHIN1, SENP7, SCLT1, PIGL, SLC13A5, TSLIG3C, ATP6V0A2, CCDC144CP, ZNF440, MPLKIP, GABPB2, CGAS, CEP295, ZNF605,
ESCO1, ZNF675, AFG2A, CTC-281F24.3, HSPA4L, AC016712.1, GCC2, HAP1, USP37, SVOP, RSPH3, CENPC, CNOT2, HAMP, ZFP30, IGHVII-23-1, RP5-859M6.1, FBXO22, DDX50P1, C8orf44, FRG1HP, CFAP68, H2BC26, RPGRIP1L, NANOG,
SCIMP, OLA1P2, TBC1D30, SPN, SFI1, FAM227A, ZFP82, ZNF439, PRXL2C, ZNF595, MRPS17P1, GDAP2, ZNF383, ZNF506, SANBR, ZNF431, VSIG1, PCDHGA8, AGXT, CCNB3P1, DACT3, LASP1NB, AC111200.2, SPIB, ZNF483,
CYP1A2, TOR1AIP2, LRG1, MTFMT, UBE2Q2P1, VTI1A, ZNF426, ZNF347, ETF1P2, DUOX1, LYRM4, CRLF3, TVP23C, ATAD3C, ZNF557, KRTAP9-6, CYP4F8, FUT2, ZNF8, METTL2A, TMEM191C, ZNF891, GOSR1, INTS10, MED18,
SRFBP1, ZNF486, SLC60A2, CYP3A43, ZNF382, CEP135, ZNF850, UBE2Q2P2, SMG1P7, TYW5, YWHAQP5, CA5A, EIF4E, DRC9, ZNF200, LRTOMT, AL353662.1, MAST1, ZNF225, C2orf92, DDX10, CCDC66, MTCO1P25, ZNF470, GMEB1,
SH2D3A, CEP76, CFAP97D1, BBIP1, RPL7P41, RSBN1L, TRNAU1AP, ZNF667, TMEM67, ZNF701, ZNF529, INIP, DNAAF4, ZNF826P, ZNF554, CCR4, ZNF461, PAPOLG, PRSS27, CACNA1A, ZMYM6, F2RL3, ZNF708, TCF23, HEMK1

Transcription factor: ZNF567 (zinc finger protein 567)
